16636670-Table3
Homo sapiens, Harmonizome dataset GeneSigDB Published Gene Signatures

Study: PMID:16636670
Link: http://genesigdb.org/genesigdb/signaturedetail.jsp?signatureId=16636670-Table3
Set type: PubMedID
Association: gene-PubMedID associations by PubMedID of publication reporting gene signature
Measurement: association by data aggregation

Genes (44):
BTN2A1, PLIN2, KDM3A, DUSP4, GDF15, STC2, GRB10, VEGFA, PHLDA1, FGD6, PHF1, AMPD3, SLC2A3, TNIP2, NFIL3, GPRC5A, INSIG2, BHLHE40, CAPRIN2, RBCK1, CCNG2, RND3, MXI1, JUN, NDRG1,
RIT1, TNFAIP3, SERPINE1, TRIB3, STC1, BNIP3, CXCR4, CCNL1, IL1B, TPBG, CLK1, ZFP36L1, IER3, SOD2, TIPARP, BTG1, MAFF, MYD88, ADM
